lysosomal protein catabolic process
Macaca mulatta, Gene Ontology annotations

Any cellular protein catabolic process that takes place in a lysosome.

Identifier: GO:1905146
Synonyms: cellular protein breakdown in lysosome; cellular protein catabolic process in lysosome; cellular protein catabolism in lysosome; cellular protein degradation in lysosome; lysosomal protein catabolism; lysosomal protein degradation
Parent terms: is a protein catabolic process in the vacuole
Aspect: biological process
Evidence codes: IBA biological aspect of ancestor; IEA electronic annotation

Genes annotated directly (1):
- TPP1 (tripeptidyl peptidase 1): involved in, IBA

Genes annotated directly: involved in, IEA (11):
- CLN3 (CLN3 lysosomal/endosomal transmembrane protein, battenin)
- CST7 (cystatin F)
- CTSH (cathepsin H)
- GBA1 (glucosylceramidase beta 1)
- LAMP2 (lysosomal associated membrane protein 2)
- PLBD1 (phospholipase B domain containing 1)
- SMURF2 (SMAD specific E3 ubiquitin protein ligase 2)
- SORL1 (sortilin related receptor 1)
- VMA12 (vacuolar ATPase assembly factor VMA12)
- VMA22 (vacuolar ATPase assembly factor VMA22)
- VPS13A (vacuolar protein sorting 13 homolog A)
